Phenotype: enlarged sebaceous gland
Species: Mus musculus
Database: Mouse Genome Informatics, Mammalian Phenotype annotations of single-gene genotypes
Description: increased size of the sebum secreting glands of the hair shaft
Identifier: MP:0000652
Synonyms: increased sebaceous gland size
Parent terms: is a abnormal sebaceous gland morphology
Child terms with annotated genes: sebaceous gland hypertrophy (3); sebaceous gland hyperplasia (5)

Genes whose perturbation gives this phenotype (21):
- Cbs (cystathionine beta-synthase): Cbs<tm1Unc>/Cbs<tm1Unc> PMID:15386278
- Krt76 (keratin 76): Krt76<tm1a(KOMP)Wtsi>/Krt76<tm1a(KOMP)Wtsi> PMID:24721909
- Zdhhc21 (zinc finger, DHHC domain containing 21): Zdhhc21<dep>/Zdhhc21<dep> PMID:19956733
- Krt71 (keratin 71): Krt71<Ca-Rin>/? PMID:14573483
- ba (bare): ba/ba
- Ctsl (cathepsin L): Ctsl<nkt>/Ctsl<nkt> PMID:10199917; Ctsl<nkt>/Ctsl<nkt> PMID:12163394
- Acer1 (alkaline ceramidase 1): Acer1<tm1a(EUCOMM)Wtsi>/Acer1<tm1a(EUCOMM)Wtsi> PMID:27126290
- Gjb6 (gap junction protein, beta 6): Gjb6<tm2.2Kwi>/Gjb6<tm2.2Kwi> PMID:24685692
- Kdm4c (lysine (K)-specific demethylase 4C): Kdm4c<tm1a(KOMP)Wtsi>/Kdm4c<tm1a(KOMP)Wtsi> PMID:25340873
- Barx2 (BarH-like homeobox 2): Barx2<tm1Rsd>/Barx2<tm1Rsd> PMID:15728386
- pk (plucked): pk/pk
- Ercc2 (excision repair cross-complementing rodent repair deficiency, complementation group 2): Ercc2<tm2(ERCC2)Jhjh>/Ercc2<tm2(ERCC2)Jhjh> PMID:11950998
- Mpzl3 (myelin protein zero-like 3): Mpzl3<ruf>/Mpzl3<ruf> PMID:11381623; Mpzl3<tm1Tacz>/Mpzl3<tm1Tacz> PMID:23715724; Mpzl3<tm1(KOMP)Mbp>/Mpzl3<tm1(KOMP)Mbp> PMID:24531688
- Cers4 (ceramide synthase 4): Cers4<tm1.1Kwi>/Cers4<tm1.1Kwi> PMID:24738593
- Krt10 (keratin 10): Krt10<tm2Tmm>/Krt10<tm2Tmm> PMID:15679119
- Rhbdf2 (rhomboid 5 homolog 2): Rhbdf2<Uncv>/Rhbdf2<Uncv> PMID:10425919; Rhbdf2<cub>/Rhbdf2<cub> PMID:12573256; Rhbdf2<em2Mvw>/Rhbdf2<em2Mvw> PMID:28655741; 1 more
- Sp6 (trans-acting transcription factor 6): Sp6<tm1.1Ibmm>/Sp6<tm1.1Ibmm> PMID:18297738
- Fa2h (fatty acid 2-hydroxylase): Fa2h<tm1Meck>/Fa2h<tm1Meck> PMID:21628453
- Krt25 (keratin 25): Krt25<Re>/Krt25<Re> PMID:17920809
- Sox21 (SRY (sex determining region Y)-box 21): Sox21<tm1.1Ysa>/Sox21<tm1.1Ysa> PMID:19470461
- Elovl3 (ELOVL fatty acid elongase 3): Elovl3<tm1Jaco>/Elovl3<tm1Jaco> PMID:14581464

Further genes annotated to more specific terms (4):
Cd109 seb Scd2 Ppp2r5a
